# HIST1H4L

Organism: Homo sapiens
Source: miEAA, miRTarBase mature

microRNAs (3):
hsa-miR-335-5p, hsa-miR-34a-5p, hsa-miR-935
